# NGRN

Organism: Homo sapiens
Source: miEAA, NPInter mature

microRNAs (38):
- hsa-miR-1305
- hsa-miR-26b-3p
- hsa-miR-1236-3p
- hsa-miR-495-3p
- hsa-miR-3155a
- hsa-miR-587
- hsa-miR-29b-1-5p
- hsa-miR-1226-3p
- hsa-miR-188-3p
- hsa-miR-885-3p
- hsa-miR-149-3p
- hsa-miR-298
- hsa-miR-548l
- hsa-miR-455-3p
- hsa-miR-662
- hsa-miR-135b-3p
- hsa-miR-493-3p
- hsa-miR-3174
- hsa-miR-602
- hsa-miR-484
- hsa-miR-202-3p
- hsa-miR-3192-5p
- hsa-miR-200c-3p
- hsa-miR-135a-5p
- hsa-miR-1278
- hsa-miR-26a-2-3p
- hsa-miR-29b-2-5p
- hsa-miR-200b-3p
- hsa-miR-4257
- hsa-miR-361-3p
- hsa-miR-130b-3p
- hsa-miR-877-3p
- hsa-miR-140-3p
- hsa-miR-3188
- hsa-miR-15b-3p
- hsa-miR-532-3p
- hsa-miR-342-3p
- hsa-miR-2276-3p
